Organism: Mus musculus
Source: miEAA, miRPathDB GO Biological process mature

microRNAs (9):
- mmu-miR-582-3p
- mmu-miR-127-3p
- mmu-miR-142a-5p
- mmu-miR-697
- mmu-miR-1936
- mmu-miR-33-5p
- mmu-miR-5110
- mmu-miR-151-5p
- mmu-miR-1948-3p

microRNA set: peptidyl-serine phosphorylation
